ISG15 ligase activity
Rattus norvegicus, Gene Ontology annotations

Catalysis of the transfer of a ISG15 to a substrate protein via the reaction X-ISG15 + S = X + S-ISG15, where X is either an E2 or E3 enzyme, the X-ISG15 linkage is a thioester bond, and the S-ISG15 linkage is an isopeptide bond between the C-terminal amino acid of ISG15 and the epsilon-amino group of lysine residues in the substrate.

Identifier: GO:0061662
Parent terms: is a ISG15 transferase activity; is a ubiquitin-like protein ligase activity
Aspect: molecular function
Evidence codes: IEA electronic annotation; ISO sequence orthology

Genes annotated directly (1):
- Herc6 (HECT and RLD domain containing E3 ubiquitin protein ligase family member 6): enables, IEA; ISO
